# Stricture and stenosis of esophagus

Organism: Homo sapiens
Source: Enrichr library PheWeb 2019
Set type: genes mapped to variants associated with a trait
Resource: http://pheweb.sph.umich.edu/

Genes (29):
GEM, OMA1, PRKN, ARAF, SLCO4A1, TNIK, SNX10, IFT140, SPRY2, ANKRD44, TELO2, PCDH7, TMEM204, DAB1, CLRN3, ACTL7B, LOXL2, LINC02691, ZNF621, IGLL1, HECW2, SLCO3A1, RFPL3, NXPH2, VEGFC,
MUCL1, RIPK4, FAM171A1, NTM
